lactose biosynthetic process (GO:0005989)
Mus musculus, miEAA, GO Annotations indirect mature

microRNAs (3):
mmu-miR-124-3p, mmu-miR-7b-5p, mmu-miR-9-5p
